Curated Gene Ontology annotations of one organism
Evidence codes: ISS sequence or structural similarity

Golgi cisterna (cellular component, GO:0031985)
- GGTA1 (N-acetyllactosaminide alpha-1,3-galactosyltransferase): located in, ISS

cytoplasm (cellular component, GO:0005737)
- STK4 (Serine/threonine-protein kinase 4): located in, ISS

mitochondrial inner membrane (cellular component, GO:0005743)
- MT-CYB (Cytochrome b): located in, ISS
- MT-CO2 (Cytochrome c oxidase subunit 2): located in, ISS
- MT-ND2 (NADH-ubiquinone oxidoreductase chain 2): located in, ISS
- MT-ND1 (NADH-ubiquinone oxidoreductase chain 1): located in, ISS
- MT-ND4 (NADH-ubiquinone oxidoreductase chain 4): located in, ISS
- MT-ND6 (NADH-ubiquinone oxidoreductase chain 6): located in, ISS
- MT-CO3 (Cytochrome c oxidase subunit 3): located in, ISS
- MT-ND5 (NADH-ubiquinone oxidoreductase chain 5): located in, ISS
- MT-ND4L (NADH-ubiquinone oxidoreductase chain 4L): located in, ISS
- MT-CO1 (Cytochrome c oxidase subunit 1): located in, ISS
- MT-ND3 (NADH-ubiquinone oxidoreductase chain 3): located in, ISS

nuclear periphery (cellular component, GO:0034399)
- MSX1 (Homeobox protein MSX-1): is active in, ISS

nucleus (cellular component, GO:0005634)
- STK4: located in, ISS
- MSX1: located in, ISS

perinuclear region of cytoplasm (cellular component, GO:0048471)
- KCNS1 (Delayed-rectifier potassium channel regulatory subunit KCNS1): located in, ISS

plasma membrane (cellular component, GO:0005886)
- KCNS1: located in, ISS
- m6p/igf2r (Cation-independent mannose-6-phosphate receptor): located in, ISS
- MC1R (Melanocyte-stimulating hormone receptor): located in, ISS

proton-transporting ATP synthase complex (cellular component, GO:0045259)
- MT-ATP6 (ATP synthase F(0) complex subunit a): part of, ISS
- MT-ATP8 (ATP synthase F(0) complex subunit 8): part of, ISS

respiratory chain complex I (cellular component, GO:0045271)
- MT-ND4L: part of, ISS

respiratory chain complex IV (cellular component, GO:0045277)
- MT-CO2: part of, ISS
- MT-CO3: part of, ISS
- MT-CO1: part of, ISS

voltage-gated potassium channel complex (cellular component, GO:0008076)
- KCNS1: part of, ISS

N-acetyllactosaminide 3-alpha-galactosyltransferase activity (molecular function, GO:0047276)
- GGTA1: enables, ISS

NADH dehydrogenase (ubiquinone) activity (molecular function, GO:0008137)
- MT-ND2: enables, ISS
- MT-ND1: enables, ISS
- MT-ND4: enables, ISS
- MT-ND6: enables, ISS
- MT-ND5: enables, ISS
- MT-ND4L: enables, ISS
- MT-ND3: enables, ISS

cytochrome-c oxidase activity (molecular function, GO:0004129)
- MT-CO2: enables, ISS; contributes to, ISS
- MT-CO3: enables, ISS
- MT-CO1: enables, ISS; contributes to, ISS

insulin-like growth factor binding (molecular function, GO:0005520)
- m6p/igf2r: enables, ISS

potassium channel regulator activity (molecular function, GO:0015459)
- KCNS1: enables, ISS

protein serine kinase activity (molecular function, GO:0106310)
- STK4: enables, ISS

protein serine/threonine kinase activity (molecular function, GO:0004674)
- STK4: enables, ISS

proton channel activity (molecular function, GO:0015252)
- MT-ATP6: enables, ISS

transcription cis-regulatory region binding (molecular function, GO:0000976)
- MSX1: enables, ISS

apoptotic process (biological process, GO:0006915)
- STK4: involved in, ISS

hippo signaling (biological process, GO:0035329)
- STK4: involved in, ISS

inner ear development (biological process, GO:0048839)
- MSX1: involved in, ISS

mitochondrial electron transport, NADH to ubiquinone (biological process, GO:0006120)
- MT-ND2: involved in, ISS
- MT-ND1: involved in, ISS
- MT-ND4: involved in, ISS
- MT-ND6: involved in, ISS
- MT-ND5: involved in, ISS
- MT-ND3: involved in, ISS

mitochondrial respiratory chain complex I assembly (biological process, GO:0032981)
- MT-ND2: involved in, ISS
- MT-ND1: involved in, ISS
- MT-ND4: involved in, ISS
- MT-ND6: involved in, ISS
- MT-ND5: involved in, ISS

negative regulation of gene expression (biological process, GO:0010629)
- MSX1: acts upstream of, ISS

negative regulation of odontoblast differentiation (biological process, GO:1901330)
- MSX1: involved in, ISS

nose development (biological process, GO:0043584)
- MSX1: involved in, ISS

positive regulation of cell cycle (biological process, GO:0045787)
- MSX1: involved in, ISS

positive regulation of odontogenesis (biological process, GO:0042482)
- MSX1: involved in, ISS

potassium ion transport (biological process, GO:0006813)
- KCNS1: involved in, ISS

proton motive force-driven ATP synthesis (biological process, GO:0015986)
- MT-ATP6: involved in, ISS

proton transmembrane transport (biological process, GO:1902600)
- MT-ATP6: involved in, ISS

regulation of odontogenesis (biological process, GO:0042481)
- MSX1: involved in, ISS

regulation of potassium ion transmembrane transport (biological process, GO:1901379)
- KCNS1: involved in, ISS

respiratory chain complex IV assembly (biological process, GO:0008535)
- MT-CO3: involved in, ISS

roof of mouth development (biological process, GO:0060021)
- MSX1: involved in, ISS

Organism: Lemur catta
